Nkx3-1 (NK3 homeobox 1) (part 2 of 3)
Mus musculus, TFLink, small- and large-scale evidence

Targets, continued:
Nt5m, Pelo, Nat9, Krabd3, Dok4, Gramd1b, Zfp407, Acrbp, Zbtb3, Tmem184c, Rwdd4a, Arhgef19, Tfb2m, Klf14, H2bc4, Dnajb1, Gm21905, Prrg2, Ap1g1, Il15ra, Dsn1, Pitpnc1, Tssc4, Cox6b1, Prepl,
Marveld3, Zkscan8, Rpl11, Ccdc39, Rab43, Kdf1, Ccdc40, Dusp12, Slc36a1, Wwp1, Bdkrb2, Shld1, Paxx, Vps50, Rhoq, Mgmt, Olfm1, Bst2, Tmem176b, Sva, Wdfy2, Mkrn2os, Tma16, Zfyve1, Borcs7,
Zfp622, Hopx, Vps18, Ado, Gins1, Armh1, Dynlt3, Ccdc89, Far1, Nsmce4a, Kti12, Zfp444, Rprd1b, Ndufa12, Lrrc27, 1700020L13Rik, Wdr41, Zfp975, Wdr83, Gtf2h4, Ift74, Nat8f1, Zfp850, Gm26620, Slit2,
Bin1, Atp5pd, Ankrd42, Sec24a, Hyls1, Six4, Pnma1, Jmjd8, Slc35h1, Zscan21, Zbtb45, Mthfd2l, Chaf1a, Fbxo10, Cacnb2, Cdca8, Bri3, Pbx4, Carhsp1, Pcgf6, Fam120b, Ccr1l1, Rom1, Coa6, Fpgt,
Bms1, B3gnt5, Tgif2, Idnk, Pigb, Sh3bp5l, Ddt, Gm28041, Drg1, Htra1, Serbp1, Zfp111, Gstm5, Fnip2, Mtg1, E2f4, Slc22a4, Pdik1l, Acd, Map2k4, Mtus1, Sorl1, Gamt, Ndufv1, Pdzrn3,
Morc2a, Tmem177, Zfyve28, Lamtor3, Tollip, Rhou, Cdk5r1, Ifih1, Eif4ebp2, Tmem60, Ptger4, Adgrv1, Fam72a, Srsf9, Sec22b, Serp1, Mavs, Plekha7, Sike1, Usp10, Cmc4, Ttc17, Jakmip2, Brms1, Triobp,
Piga, Lsm3, Ifitm5, Lrrc8d, B9d2, Dpf2, Kpna2, Tpd52l2, Pdcd7, Tspyl3, Rpl7l1, Bin3, Klf16, Bhlhe41, Uba7, Rasl11a, Hspa5, Zmat2, Rbm17, Synm, Ell, Mcfd2, Fzd4, Snx15, Abcd1,
Hif1a, Zfp58, Plppr3, Rps2, Gm28557, Zfp61, Epm2a, Hpn, Smarcd3, Tjp2, Mier3, Yars2, Polb, Hars2, Fastkd5, Mroh1, Plekhs1, Gm43738, Eri1, Pigc, Jpt2, Man1a, Kmt2e, Prrc2c, Rbks,
Tmod4, Ccdc62, Zc3h10, Ap3m1, Cstf2t, Acnat1, Irf2bpl, Dram2, Stkld1, Kcns1, Traf7, Pnpla6, Nisch, Crb3, Zfyve16, Gstk1, Gm20449, Tmem9, Ppif, Myo19, Gars1, Smagp, Fhip2b, Nos1ap, Myb,
Rcn2, Sppl2b, Mettl14, Klhl28, Pigk, Ate1, Chpf, Slc25a26, Hpf1, Pemt, Nubpl, Gcfc2, Rnf8, Pidd1, Alg1, Mettl22, Fdft1, Umps, Gtpbp4, Srsf10, Pcdhgc3, Nab2, Ppargc1a, Antkmt, Gm27029,
Dtd2, Rplp0, H2bc14, Larp7, Dctn6, Nr3c2, Tut7, Ifnar1, Mdh1b, Secisbp2, Grb7, Kdm2b, Atp2b1, Eif3h, Gbp6, Retreg3, Rxra, Tspan15, Ugcg, Mansc1, Hmgn5, Capns1, Tmem67, Gm21983, Mia,
Tdrd7, Gm527, Cdt1, Spire1, Ccpg1, Cish, Naga, Creg1, Cbl, Lgr4, Poll, Ppp1cb, Hspa2, Nav1, Fto, Otub1, Camkv, Qtrt1, Misp3, Heg1, Sephs1, Kif18a, Zbtb49, Arhgef3, Nae1,
Clip2, Ddx1, Tspear, Fbxw4, Amhr2, Gfus, Atp5mf, Trim16, Grpel2, Wdfy3, Trappc8, Btd, Tnfaip3, Metap1d, Iqsec2, Acbd3, Got1, Pex11g, Tdp2, Aagab, Arpc5l, Kdm1a, Map4k5, Mast2, Tnk1,
Aox1, Chn1, Alg5, Rnpc3, Hsf1, Pole4, Sirt4, Gipc2, Prdm4, Etv6, Relb, Timm8b, H2ac8, Pafah1b3, Tor3a, Rps21, Ube4a, Rpl4, Akirin1, Retreg1, Rtf2, Gnas, Tiprl, Ube2q1, Ints4,
Stk24, Slc35a2, Zfp182, Degs1, Arfgap2, Adnp2, Mrpl37, Pip4k2c, Chmp1b2, Dnhd1, Strn4, Rab38, Anxa11, Kcnj10, Isca2, Snrnp25, Enkd1, Btbd3, Fbxl19, Atp8b1, Dhx36, Sgms1, Iws1, Mettl25b, Zfp617,
M6pr, Selenot, Noa1, Pds5a, Clip1, Pcmtd1, Them4, Scarb2, Ash2l, Foxp1, Kri1, Zzef1, Alg14, Dusp6, Tmem129, Rgs9, Syne2, Csnk1g1, Poc1a, Phf20, Dph2, Sowahc, Sys1, Copg1, Dtl,
Slc25a44, Tada1, Atp7a, Faf2, Atxn2, Atf4, Bap1, Mrpl9, Lypd3, Gabarapl1, Samm50, Fut10, Pdzd11, Commd1, Ncaph, Aars1, Tox, Dcaf6, Gtpbp8, Ank2, Ranbp6, Slc7a11, Csnk1a1, Fgfr1op2, Fem1b,
Rrp12, Dnaaf5, Cops4, Cox11, Pop1, Cadps2, Mapk3, Atp6v0d2, Aggf1, Gk5, Rrm1, Rtn2, Cln3, Ccdc162, Orc4, Tmem267, Rnf19a, Kif15, Atp6v0d1, Sema4a, B9d1, Pdcl, Exosc7, Hyi, Fam171a2,
Rab11fip3, Rnase1, Rmnd5a, Abraxas2, Fubp1, Lin37, Diaph2, Nprl3, Adsl, Txnl1, Chkb, Mars1, Cog7, Troap, Zfp141, Tmprss2, Trappc3, Agtpbp1, Stap2, Cnot2, Gstt3, Chchd2, Rabgef1, Grhl1, Dnai3,
Brap, Zkscan4, Nol6, Sh3rf2, Abcg2, Immp2l, Heatr1, Osbpl6, Wdfy1, Cyp1b1, Ccdc171, Ift22, Klhdc9, Zfp382, Klf13, Fibp, Erap1, Slc39a11, Cbfa2t2, Lyz3, Commd6, Ppm1a, Ccdc33, Mbd4, Vps4b,
Rnf122, Rab5if, Arcn1, Ilf3, Dtx4, Noct, Myzap, Gramd2b, Kntc1, Marcks, Stat5a, Rwdd3, Ndufaf6, Cope, Orai3, Rhbdd2, Gprin3, Brip1, Taok2, Naa15, Zbtb18, Acaa2, Aco2, Bmf, Ctnnal1,
Slc12a8, Zmym6, Rnf103, Sp1, Paqr4, Tnfrsf12a, Wbp2, Rps6kc1, Cops3, Wdr13, Cep41, Uap1l1, Map2k1, Samd13, Zmynd19, Tmem125, Nfatc2, Pcnp, Lypla2, Apeh, Rarg, Adss2, Zfand6, Sugp2, Ubqln4,
Isca1, D3Ertd751e, Srfbp1, Gtpbp1, Sort1, Madd, Mov10, Slc16a14, Fhl5, Nt5c, Nuak2, Rida, Ttf1, Ccr5, Pnpla7, Iscu, Pck2, Snapc1, Agr2, Sox12, Kctd12, Smcr8, Traf6, Slc33a2, Dhfr,
Mycbp2, Ankrd13a, Mobp, Thnsl1, Zfp583, Slc46a1, Ltc4s, Rnf130, Xpr1, Cemip, Ascc2, Klc4, Accs, Atp5f1b, Zfp692, Zfp268, Dnajc19, Tm9sf3, Pnpla8, Enc1, Trp53, Acox3, Rpl34, Hmgb1, Gtf2b,
Fuca1, Tufm, Gpr39, Cep164, Snx22, Nlrp10, Dis3l, Gmfg, Trpm2, Mtss2, Chchd3, Tbc1d17, Cdpf1, Fam167a, Usp42, Tuba8, Arl4a, Ripk4, Cfap210, Rab22a, Semg1, Septin11, Cnep1r1, Bub1b, Glrx5,
Krtap7-1, Nfat5, Fmo3, Prkch, Rps7, Mrpl32, Fhdc1, Psme3, Mdh1, Cntrl, Mpc1, Hnrnpl, Serpini1, Mtmr14, Eral1, Med18, Cfap52, Zfp958, Ahcyl2, Ppp3cb, Trir, Mapk14, Map7d1, Rab25, Rpa1,
Sepsecs, Pwwp2a, Helq, Nfxl1, Mon1b, Osbpl7, Elp6, Kdm4a, Rpl37a, Slc10a3, Drc10, Pheta1, Fbxl6, Klc2, Itga1, Snx1, Oas1f, Arhgef38, Insl5, Decr2, Fanca, Calm2, Sod2, Gm5464, Ccno,
Mbd5, Cep57l1, Fbrsl1, Zfp157, Gstcd, Eps8l1, Cdk18, Pon3, Gsk3a, Rnf115, Cfap61, Banp, Clp1, Nectin2, Rbm43, Emc7, Tspan5, Rpl26, Fam221a, Il33, Prkag2, Efnb1, Rpl36, Ssbp2, Il4i1,
Usp37, Adam24, Dhps, Rraga, Dennd2d, Eef2k, Tent4b, Mafk, Hnrnpk, Zfp667, Rnf113a1, Nucleolin, Lage3, Gtf3c4, Tdp1, Nup58, Dedd2, Ypel1, Slc3a2, Taf1a, Armcx3, Sh2d5, Acbd5, Ppan, Atad5,
Plk3, Msh3, Gls, Fgfrl1, Blnk, Msh4, Lamtor4, Flrt3, Dnajc27, Galnt7, Uqcrfs1, Tmem209, Fbxo5, Dmwd, Sh3d19, Pid1, Atg5, Myo7a, Rsrp1, Tbc1d7, Det1, Cmtm6, Adss1, Actn2, Poc1b,
Zwilch, Znfx1, Pdcd2l, Ahsa1, Ints10, Nadk, Prpf19, Coa5, Smpdl3a, Mad2l1bp, Tbc1d31, 4930563M21Rik, Nexn, Dnajc17, Ocrl, Sclt1, Zcchc10, Ephb3, Abhd18, Slc25a51, Zfp672, Tpm2, Mamld1, Cul4b, Nipal2,
Icosl, Fbxo48, Stk39, Hagh, Gm42688, Rbm48, Ptgr2, Zfp524, Mob2, Arl5b, Pds5b, Bsdc1, Inpp5k, Slc16a7, 4933406P04Rik, Tmtc3, Rnd2, Eef1a1, Slc35b2, Arhgef12, Pdzd7, Pmpca, Serpinb8, Zfp68, Upb1,
Tcf7l2, Slco2a1, C1galt1, Phf19, Esco2, Cdk7, Lrrc14, Pym1, Senp3, Cd3e, Zbtb9, Pafah1b1, Ppp1r3a, Gm10722, Mtch1, Ndufaf4, Hdlbp, Rps5, Acat2, Gsta2, Gpsm1, Ctnnbl1, Cfap45, Cdk19, Eif4ebp3,
Aktip, Psmd13, Rabl3, Gbf1, Snrnp200, Mrpl21, Akr1a1, Ankrd22, Or5b21, Ptgs1, Tuft1, Tsen34, Nmbr, Gm10717, Wif1, Ift80, Zfp809, Ppox, Mapda, Wdr4, Gzf1, Fktn, Adam32, Cdc123, Mia2,
Polr2a, Fkbp2, Inhca, Entpd6, Pgm2, Cinp, Wiz, Bag1, Caprin2, Mettl26, Mrps15, Bicdl1, Cdkn2c, Strbp, Clcn6, Fbxo38, Sp2, Snph, Elmod3, Mrpl53, Macrod1, Ttll10, Ptpn12, Daam1, Acvr1b,
Palld, Zfp597, Rab28, Naxd, Abt1, Acbd7, Parp9, Slc7a1, Ddx54, Il34, Zfp658, Rsad1, Trim56, Trim25, Clec18a, Fancd2, Cfdp1, Hspbp1, Mrm1, Arb2a, Exosc5, Tmeff1, Prmt3, Cx3cl1, Tpd52l1,
Zxdc, Ppp2r2d, Tcn2, Zcchc7, Zfp872, Ears2, Fech, Acvr1c, Tmem115, Lins1, Slc4a5, Wdtc1, Washc5, Spry1, Cd59b, Timm13, Lrguk, Gipc1, Hdgf, Cetn3, Alyref2, Pgk1, Polr3g, Lbhd1, Nip7,
Tyw5, Prr9, Tubb2a, Taf4, Fut2, Clcn5, Gfpt1, Pacrgl, Lrrc42, Pla2g4f, 6820408C15Rik, Rad21, Wdr90, Eif2d, Pin1, H2bc22, Maged2, Fam161a, Esrp1, Gatad2b, Gpkow, Cenpu, Derpc, Rad54l2, Atg9b,
Tmcc1, Mcat, Grk6, Chtf8, Prlr, Bltp3b, Oser1, Ech1, Smim11, Ppat, Irak4, Smim3, H2ax, Trmt13, Fam76a, Tab1, Zfp668, Gspt2, Rpl31, Cyb561a3, Ly96, Dpy19l3, Rph3al, Ptpn4, Elob,
Nop16, Peak1, Mmaa, Cyp3a57, Yipf2, Tbc1d12, Selenoo, Hddc2, Psma2, Stat6, Cul9, Lgals8, Ints12, Arg1, Atg16l1, Edem3, Ldlr, Ino80c, Marf1, Rtcb, Mipep, Hsph1, Myo1c, Fgf15, Hps5,
Fancb, Cblb, Nhp2, Pgrmc2, Pank4, Zfp207, Eif3l, Chst12, Cmtr1, Stk11ip, Setmar, Ctdsp1, Plaur, Mtx3, Taco1, Sorbs2, Zfp397, Fbxo7, Stxbp3, Ccdc12, Eci3, Ybx1, Poc5, Lcn6, Churc1,
Rpl18, Alg12, Cep250, Btbd10, Tulp3, Med7, Ifngr1, Snap23, Acp2, Dnajc15, Wdr6, Capn3, Ccdc73, Svip, Tmem192, Tor1b, Etfa, Brca1, Tlcd4, Lig3, Cdk12, Ppp2r1a, Mcm2, Supt3, Cdkl5,
Polk, Eif5b, Incenp, Gca, Taf10, Fgf1, Thrap3, Rps6, Dnmt1, Ppp1r9a, Slc30a2, Ccdc163, Nup214, Ankzf1, Zfp788, Mlst8, Rangrf, Dusp28, Prss8, Zfp65, Eif1, Ube2a, Ttll11, Tex9, AA474408,
Zfp646, Tspan8, Erlec1, Nek9, Mon1a, Nudt19, Foxa1, Ppp1r21, Appl2, Prkar2a, Nceh1, Anapc4, Pip4p2, Prmt2, Tulp4, Kansl3, Cacng4, Gm14569, Fkbp3, Hnf1a, Helb, Wrap73, Ndufb8, Zfp974, Git1,
Znhit1, Ccdc174, Dennd10, Uhrf2, Utp15, Ndufv3, Rmnd5b, Nhej1, Toe1, Fbxl3, Gm826, Mcc, Pcsk6, Adprh, Akap8l, Pcyt1a, Adck2, Smad9, Cenpo, Exd1, Pag1, Wfs1, Cdk5rap1, Ralb, Wdr89,
Pde1c, Stxbp2, Abhd17a, Grhl2, Tcaim, Ggct, Ccdc87, Letm1, Borcs5, Pole3, Cpt2, Aste1, Tmcc2, Tmem260, Itga2b, Alkbh5, Tmem43, Map3k21, Mcm3, Hacd3, Kdm6a, Ccser1, Tgfbr2, Mfap1b, Slc4a7,
Rbm4b, Il7, Sack1a, Gm43302, Acy3, Nphp3, B430218F22Rik, Gna12, Ldaf1, Smpd3, Cpt1c, Ppp1r36, Nit2, Acot11, Lgmn, Stil, Ankrd44, Cxxc4, Cadm1, Ptbp3, Sh3tc1, Sfpq, Gm10778, Six5, Egln1,
Fam53a, Eif4g3, Abcc10, Fam219a, Ajm1, Chtf18, Myl12a, Mbd6, Hoxb8, Eogt, Trnau1ap, Aplf, Dcaf10, Ubr7, Krtap9-3, Rbbp6, Gm29427, Pcf11, Usp18, Lrrc36, Rpl10, Med29, Carf, Huwe1, Efcab7,
4933424G06Rik, Kdm3a, Inmt, Pigm, Lyar, Adamtsl5, Akr1c13, Ksr1, Ect2, Zfp948, Ddx42, Hebp2, Mrpl19, Mctp2, Rnf34, Fgfr2, Nr2c1, Nipsnap2, Mex3b, Fam3d, Mical2, Iqub, Itgb6, Sdcbp, Meis1,
Krt4, Akap13, Csf1, Faap20, Ramac, Large2, Slc66a2, Rnf141, Mtmr2, Aldh9a1, Actl6a, Camk2b, Selenom, Gorab, Rad23b, Atp5pb, Serinc4, Parp3, Top2a, Bloc1s5, Grk4, Prnp, Rest, Vasp, Myl6b,
Cfap20, Haghl, Mllt11, Qtrt2, Kif24, Ccdc51, Sptlc2, Tcof1, Gclm, Cend1, Zfp568, Ttc22, Sfxn4, Prkacb, Steap3, Pigx, Rcc1l, Rem1, Ppm1l, Rtn4ip1, Nlrx1, Lyrm2, Wdr31, Parn, Nemp2,
Nop53, Exosc8, Rpp14, Tars3, Fkbp4, Atp6v1a, Arhgap26, Zfp473, Gnpda1, Cdh1, Zbtb2, Rab14, Xpc, Odc1, Ghitm, Atrx, Cyb561, Mrps18c, Scn8a, Zhx3, Rfc5, Cdc7, Atp6v1b2, Rab18, Rabl6,
Ccnyl1, Vps54, Timp3, Tas1r1, Nol12, Slc36a4, Rab8b, Armc8, Tor4a, Nubp1, Rapgef4, Usp1, Gpbp1l1, Dynlrb1, Afg3l2, Igsf9, Lamtor5, Golga2, Atp8b3, Tmf1, Abhd12, Slc30a6, Actn4, Spout1, Ssr3,
Ntmt1, Srp14, Pld1, Cbx5, Smc3, Atg16l2, Kremen1, Entpd2, Naxe, Neurl2, Eea1, Tnrc6a, Ocln, Phactr1, Dusp19, Prdm15, Unc5b, Anapc15, Eif3f, Rnase2a, Tef, Zfp217, Glod4, Rpn2, Reps1,
Mx2, Smpdl3b, Cmya5, Ano1, Tm9sf1, Ptrh2, Marchf3, Bcl9, Fbxl9, Mknk1, Dcaf11, Hspb6, Zbtb20, Mlx, Mphosph10, Ciao1, Rab6a, Olig1, Nfkbiz, Fndc3a, Add1, Fam131b, Pof1b, Ikbkb, Nfu1,
Epm2aip1, Snx3, Mis18a, Plekhg2, Rora, Ten1, Afg3l1, Tmem87b, Socs4, Morn1, Smc1a, Slc39a9, Tmem150a, Vmp1, Zcchc2, Clk4, Smarca5, Vma22, Mnt, Srek1ip1, Fbxo21, Slc67a1, Cenpt, Eif2ak1, Armc6,
Zfp7, Slc39a6, Id4, Sec24c, Ddx27, Pdcd4, Gm20517, Cant1, Ugt2b35, Etnk2, Nsmaf, Creb5, Rhoc, Ndufv2, Skic8, Nhsl1, Kdelr2, Fam174a, Rhbdf1, Taf15, Polr1b, Wdr82, Tifa, Syde2, Nle1,
Pigh, Bod1, Spats2, Higd1a, Lrrc57, Cmtm1, Glb1l, Col25a1, Chek1, Zbtb10, Atf7ip, Odad4, Tbce, Necap2, Orc3, Sc5d, Lipe, Zfp40, Bag3, Zfp106, Pxk, Dnaaf3, Gzmm, Npat, Spink4,
Ssr4, C1qtnf2, Ddx11, Plpp3, Vta1, Myo18a, Pde4b, Twf1, Rdh13, Ppp4r1, Cs, Nmd3, Dpcd, Nfs1, Zfp800, Mtmr3, Atp5po, Manba, Ndfip2, Adh1, Gaa, Zer1, Fam107b, Nek8, Nras,
Edn2, Cfap57, Apcdd1, Rnf24, Fmo2, Atg4b, Mars2, Sap30bp, Gsdma2, Raph1, Nsmce2, Thsd1, Ano6, Smim30, H1f2, Ttc21a, Kctd7, Sipa1l3, Mterf2, Pcgf5, Azgp1, Copg2, Med13l, Rara, Kat8,
Abtb3, Nup93, Parl, Ubl4a, Nxnl2, Pate4, Scn2b, Slco1a5, Atg9a, Dguok, Aloxe3, Scx, Zfp280d, Pcyt1b, Rimklb, Alg2, Zmynd12, Ehmt1, Spata7, Kctd5, Zfp697, Smpd4, Insig2, Nck1, Golga4,
Irf9, Zfp1006, Chp1, Rrp15, St3gal2, Exosc1, Ndufab1, Rbbp8, Manbal, Tbl1xr1, Gnb2, Usp6nl, Ctnna3, Tmbim6, Slc25a17, Srgap3, Ankle2, Aamdc, Plcb4, Cct4, Lsm8, Phkg2, Rab35, Pld3, Alyref,
Taf7, Lrrc75b, Slitrk6, Foxred2, A730061H03Rik, Znrd2, Zbtb40, Tmem232, Smim14, Spdl1, Ash1l, Capza1, Mtmr9, R3hcc1l, Borcs6, Paf1, Eid2b, 9530002B09Rik, Inpp4b, Clpb, Med24, Serf2, Axdnd1, Nostrin, Ift140,
Dcps, Wdr73, Ralgds, Usp28, Uckl1, Fyb1, Glce, Smarcc1, Ric1, Yae1d1, Strip1, Ankrd37, Igsf5, Nt5e, Ubqln2, Mrpl16, Uqcc3, Eif4a2, Pde8a, Sectm1b, Rusc2, Cog1, Ssr2, Upp1, Tlr1,
Lyrm7, Tgm4, Rufy1, Gorasp2, Ndufa6, Dhdds, Tmx3, Ezh1, Ric8a, Tasp1, Cep70, Ybx3, Ift52, Nabp1, Plcb2, Satb1, Cyb5rl, Cage1, Mien1, Amy1, Rnf26, Wdr93, Agl, Ccnd2, Uhmk1,
Gatad2a, Ndufb7, Mettl13, Slc49a4, Nup54, Kcnk13, Vmn1r4, Mrps28, Stpg2, Atxn3, Marchf8, Trappc6a, Brd7, Zfp791, Ank3, Mfsd6l, Stx16, Gm20695, Gpr19, Mknk2, Cip2a, Zfp94, C1rb, Rexo4, Kif5c,
Arih1, Ythdf2, Il17rc, Ndufaf1, Snrnp27, Pkmyt1, Slain1, Acap2, Tmem243, Rhebl1, Rad9b, Nlrp1b, Laptm4a, Cplane2, G3bp2, Map3k10, Rps20, Hint3, Katnb1, Hnrnpa3, Man1b1, Bard1, Zbtb16, Dph5, Fbxw9,
Supt6, Tbxas1, Pfdn2, Tnfsf4, Abhd5, Mpst, Cdkn2aip, Aldh7a1, Aldh3a2, Whamm, Nufip2, Nxf7, Rrp7a, Brca2, Czib, Picalm, Hgh1, Gfap, Ppcs, Tgfbrap1, Agbl3, Zw10, Lmbrd2, Fbxo42, Gucd1,
B130006D01Rik, Myo10, Cdk13, H2ac25, Eme2, Ddb2, Togaram1, Cfl1, Arrdc4, Timmdc1, Ipmk, Pa2g4, Gm42791, Gramd1a, Kif9, Ecm1, Acap3, Rpl18a, Ythdc1, Tnip2, Ccnk, Arhgap19, Airim, Rhobtb2, Coro1c,
Anxa1, Dhx15, Kifc2, Kcnt1, Rnf170, Rab23, Tmem14c, Fam110b, Wwox, Lysmd1, Frs3, Hsd17b12, Sik3, Slc17a9, Nup155, Slc25a3, Ppa1, Zgrf1, Trim59, Psma3, Gm10549, Ogt, Hsd17b7, Poglut2, Cenpn,
Plppr2, Dcp1a, Zeb1, Ajuba, Cyb561d2, Plekha4, Gid8, Flcn, Ap1s3, Zbed6, Usb1, Brix1, Phf7, Emc3, Ep300, Kif26a, Sdad1, B4gat1, Gstm4, Dglucy, Slf1, Aqr, Tmem70, Ufc1, Pcdh17,
Mospd3, Xdh, Pecam1, Lrrk1, Slc38a12, Ttc9c, Emc9, Ccdc86, Lin7c, Ptges, Smdt1, Med12, Dcaf13, Dusp16, Cryz, Rpl23a, Arhgap27, Prkcd, Rbm12b2, Ctps1, Gm21992, Eprs1, Rad17, Slc2a8, Vps26a,
Esf1, Telo2, Slc25a40, Gm20403, Polh, Asb8, Usp54, Fbxl13, Plk4, Drg2, Cfap126, Dstyk, Mau2, Txnrd1, C2cd2l, Dynlrb2, Zfp777, Nup85, Ccdc9b, Mpped2, Cat, Cyc1, Anxa5, Isoc2a, Gstm2,
Pkd1, Maged1, Rps17, Pygb, Nanp, Rab12, Ermp1, Ggta1, Prpsap2, Zfp688, Prorsd1, Oxsm, B230307C23Rik, S100a8, Ccsap, Stx19, Tigd3, Dpagt1, Sumf1, Ctdspl2, Creld1, Wdr62, Tacc3, Bud13, Cpsf7,
Son, Pex19, Calcoco1, Pik3r3, Pacc1, Rilp, Shroom2, Cep63, Zfp91, Nfib, Slc71a2, Ubb, Psme4, Thap2, Ppp2r5c, Eps15l1, Tsr1, Cops7b, Tbcb, Mdm4, S100a16, Smarcad1, Ruvbl1, Nme6, Tex29,
Mkrn1, Rps27l, Pign, Prkar1b, Zfp553, Chmp3, Ggh, C2cd2, Cebpzos, Cebpz, Cmc2, Rps6kb1, Nt5dc1, Il6ra, Fastkd2, Irs2, Prxl2b, Ppl, Tmem82, Myorg, Lacc1, Gm9955, Abca17, Mst1r, Lztfl1,
Ydjc, Casp8ap2, Zfp629, Tpcn1, Spata13, Plag1, Depdc1b, Ptges2, Nedd9, Six1, Zdhhc18, Pwwp3a, Ubap1, Abcd3, Trpc4ap, Pigu, Gpatch11, Gm28044, Spdye4b, Ccdc186, Rgs20, Pink1, Zc3h18, Gtse1, Bcl2l11,
Psme2, Pum3, Asns, Lonp2, Gm5113, Vdac2, Zc2hc1a, Necap1, Cdk2ap1, Rnf113a2, Gm21738, Fbxw5, Adprm, Hrob, Nnt, Nfia, Sin3a, Bscl2, Dut, Stim1, Cldn3, Tars1, Cdk5, Mrgbp, Fam185a,
Ampd2, Tomm5, Gabpb2, Psmd9, Fhip1a, Rorb, Phactr4, Zfand2a, Hivep2, Sphk2, Snrnp40, Denr, Bend5, Oplah, Raver1, Ktn1, Slc23a2, Ormdl1, Tent4a, Ecpas, Fam222a, Zbtb17, Prickle4, Eif5, Tec,
Gstm7, Cdca2, Cacfd1, Dennd3, Slc38a6, Rps27, Dach1, Adgrg7, Pmp22, Magohb, Arhgef1, Ackr3, Calcrl, B4galt5, Cmtm4, Spata2l, Dph7, H2ac21, Opa1, Tmc8, Dnaaf4, Slc35d1, Ldb1, Dock3, Coq10b,
Man2a1, Arhgef39, Rsph1, Slc38a9, Scd4, Arhgdia, Il17re, Phyh, Pan2, Men1, Max, Naf1, Zbtb44, Rabggtb, Dhdh, Zfp458, Defb20, Rwdd1, Dek, Zbtb41, Slc45a3, Trib1, Galr3, Usp48, Ablim1,
Rab5c, Upk1a, Itgb1bp1, Tefm, Tmem176a, Psmd3, Rbm47, Lman2, Lingo1, Uck1, Rnf135, Shb, Mipol1, Zscan25, Hgsnat, Gpr180, Zc3hav1, Slc44a3, Wdr45b, Pla2g12a, Ywhaq, Marchf5, Susd6, Larp1b, Nob1,
Hikeshi, Ezh2, Lrwd1, Nedd8, Nasp, Lmbr1, Wbp1, Ube2b, Calr3, Mxd4, Ralgapb, Chdh, Strap, Mtm1, Rassf9, Slc2a12, Slc52a3, Haus7, Tmem205, Chac1, Camkk2, Rpl9, Hnrnpu, Naif1, Osbpl10,
Pithd1, Mtln, Kpna3, Josd2, Gdpgp1, Hinfp, Piwil4, Pusl1, Exph5, Eif3g, Ppp3r1, Tceal9, Impa2, Socs2, Dapk1, Clasp1, Utp6, Abhd6, Rabep2, Dync2i1, Ccdc93, Tcp1, Txnl4a, Pced1a, D2hgdh,
Aars2, Cdkl3, Dele1, Laptm4b, Nfe2l3, Synrg, Srsf5, Bahd1, Acadm, Cog2, Sat2, Nat10, Naaa, Zfp760, Cyb5r2, Tagln2, Nup210, Zkscan1, Ctdsp2, Entrep1, Napb, Atp6v1h, Tnfrsf18, Zfp46, Folr1,
Vegfb, Ushbp1, Naa12, Golga1, Slc41a1, Krcc1, Gcc2, Pold2, Hnrnph1, Pus7, Ppp6r3, Kcne3, Rex1bd, Ppp4c, Tmx4, Elfn1, Lsm5, Gtpbp3, Herpud2, Scyl1, Nucb2, Gls2, Klf9, Ston2, Ywhag,
Dna2, Nmi, Rnasel, Ifit1bl1, Srp19, Zfp687, Prex1, D8Ertd738e, Crnkl1, Rragd, Ccdc59, Traip, Pi4ka, Arpin, Lrig3, Esrrg, Impdh2, Zdhhc4, Hexim2, Ubl5, Gm27021, Leo1, Taok3, 2410002F23Rik, Ist1,
Lsm14a, Fabp5, Paox, Stx17, Ang, Jkamp, Sik1, Batf2, Cct8, Xpo4, Gosr2, Cdc23, Angel1, Rhobtb1, Sqle, Setd6, Dynll1, 3110070M22Rik, Ube3c, Ssc4d, Uqcrb, Gfod1, Crb1, Tlnrd1, Abcb11,
Zmat5, Blvra, Ncoa2, Myo9b, Cdk17, Slc48a1, Mrm3, Cenpk, Nme9, Lrrc51, Plgrkt, Zfp493, Aamp, Trib3, Foxred1, Klhl11, Ms4a5, Esco1, Suds3, Gm10718, Zc3h15, Dvl3, Atm, Smtnl2, Zfp189,
Capn10, Rdh19, Trmt10a, Grb2, Gm28043, Hycc2, Zc3h11a, Ambra1, Sbno1, Nr6a1, Erlin2, Virma, Taf6, Ankrd16, Sugt1, Mzt2, Tmcc3, Gripap1, Trpm4, Fads2, Arv1, Fgf2, Dnajc11, Hdac10, N4bp1,
Vsig10, Agk, Yipf1, Tmem186, Pcbd2, Pdp2, Psmd1, Med4, Mtf2, Prc1, Ctdspl, Herc1, Slc7a7, Scd2, Nudt1, Nde1, Fam90a1b, Gadd45a, Smim20, Med25, Asph, Zfp945, Lce1b, Copz1, Btrc,
Rangap1, Ppil2, Homer1, Rerg, Adh5, Hsbp1, Hdac8, Slc25a27, Pet117, Slc5a3, Rere, Poldip2, Fam114a1, Tnfrsf23, Faap100, Strn, Znhit2, Adgrl2, Ppp4r3a, Eif3j1, Ap3d1, Slc40a1, Rrp36, Slc25a36, Desi2,
Cep290, Tpcn2, Lta4h, Zcchc4, Hsd17b11, Rbfox2, Kank2, Snn, Tmod1, Kif28, Khdc4, Lxn, Usp3, Elf2, Lrrcc1, Ngrn, Ints2, Mrpl48, Rassf6, Tmx2, Txn1, Trappc11, Slc10a6, Tmed2, Rpl27,
Myd88, Ier3ip1, Spink11, Wfikkn1, Zfp882, Ddx55, Lhx1, Akt1s1, Tshr, Creb3l4, Tmem71, Rcn1, H2bc3, Galnt4, Ppp1r12c, Apbb2, Hes1, Ankrd26, Ngdn, Fam193b, Chac2, Erg28, Mettl25, Slc26a11, Cwc25,
Cd99l2, Apc2, Hnf1b, Ttc23, Kctd1, Bcl2l1, Tsnax, Cryzl1, Galnt1, Ube2d3, Vgf, Mcm10, Nhlrc4, Zfp719, Tcaf1, Timm23, Zc3h12a, Top2b, Pon2, Actr1b, Pafah2, Bbx, Nsd3, Prkaca, P2rx7,
Hdac7, Ncdn, Spef2, Med9, Dis3l2, Nup188, Rnf144b, Ltv1, Nim1k, Mettl3, Lamtor2, Ankrd35, Pex5, Arhgap20, 2310034G01Rik, Gabpb1, Gphr, Dars2, Hpgd, Bmp2k, Ca5b, Sod1, Atf7, Ddx52, Agps,
Klhl24, Ubl7, Polr2l, Erh, Mrps5, Zfp866, Mettl15, Ube2e1, Rassf1, Sack1b, Catsperg1, Rfx3, Desi1, Tmem167b, Syt14, Ywhaz, Palb2, Tatdn3, Cherp, Mpzl1, Kpnb1, Haus2, Hibch, Fam161b, Osgin2,
Zfp143, Bet1l, Cyfip1, Mesd, Lrrfip2, Maf, Pdlim4, Opn1sw, Kdm8, Lamp2, Rgs9bp, Rnf40, Fut9, Dzip1, Shroom4, Rint1, Alkbh1, Nxt2, Nme7, Spg11, Deptor, Coasy, Pde4dip, Arhgap33, Megf6,
Defb50, Bricd5, Ulbp3, Psmf1, Nol7, Apoo, Mnd1, Zkscan6, Sun1, Lpp, Or5ak4, Cldn4, Adprs, Akap7, Myo5b, Dad1, Hdac11, Tsacc, Kbtbd2, Lysmd4, Traf3ip3, Rmi1, Wdr5b, Slc52a2, 2310033P09Rik,
Rnf186, Pros1, Zfp9, Egr2, Irf8, Msl1, 3300002I08Rik, 2310057M21Rik, Mc5r, Itsn1, Plscr5, Sidt1, Pofut1, Bbs4, Bmpr1b, Mtmr12, Bpnt1, Enkur, Nxn, Slco1a7, Ankle1, Pitpnb, Grwd1, Wwc1, Ccdc85c,
Sdha, Rps12, Gpx1, Smarcc2, Sh2b1, Cnot3, Pot1a, Pet100, Nrip1, Capza2, Krr1, Mbd3, Osbpl5, Kcnn2, Rab34, Pnp, Ap3b1, Als2, Dbp, Lrch1, Yeats4, 4930558K02Rik, Abcg5, Cactin, Rdh1,
Armh3, Fam219b, Rab11fip5, Exosc9, Kdelr3, Epb41l1, Gclc, Xkr6, Ticrr, Polr2d, Pisd, Srsf7, Ttc39a, Armh2, Cirbp, Gbp4, Slc12a9, Macrod2, Cradd, Slc7a5, Nr2c2ap, Gtf2f2, Bclaf3, Zfp784, Sdhaf4,
Tmed4, Sqor, Slc25a10, Ric8b, Rec8, Aldh4a1, Mmadhc, Gorasp1, Crebzf, Spsb2, Cdca5, Trpt1, Srebf1, Tor1a, Tlr4, Abl1, Ubald2, Zfp708, Akr1b10, Dpm1, Slc2a3, Ebag9, Isg20, Inpp5f, Cnn3,
Syf2, Thoc2, Flt3l, Chmp6, Ppm1d, Rptor, Hadha, Fbxo45, Strada, Bmp15, Mmut, Clpx, Cds1, Cdkn2b, Ppfia1, Sec62, Fancc, Klf2, Apool, Sec23b, Egln2, Gpr146, Tet1, Stat3, Crk,
Mpv17l2, Tpi1, Pyurf, Ciapin1, Fam131a, Arhgap21, Mfap3l, Gm28047, Per2, Scamp4, Lars2, Mfsd2b, Cpsf6, Klhl36, Stk36, Tma7, Lrrc46, Mcl1, Eif2ak2, Wdr44, Ncapg, Nectin4, Rpl41, B3gnt7, Eif4b,
Selenbp1, Cct6b, Ptpn23, St13, Ribc1, Snrpf, Dpp3, Mocs3, Id1, Cox18, Mmp24, Zfp446, Sec61b, Magi3, Atl3, Pfkfb4, Rsph10b, Cyp2s1, Fam117b, Bola1, Ramacl, Nsrp1, Fbp2, Sgpl1, Kcnu1,
Zfhx3, Washc3, Bbs5, Tmprss11a, Rhbdd1, Nkx3-1, Kdm5a, Dnm3, Pomt2, Zfp110, Zdhhc20, Eif4e, Slc12a7, Tet2, Aar2, Adck5, Acly, Gtf3c1, Sult2b1, Eif1b, Zfp282, Kctd10, Kpna1, Commd2, Gtpbp6,
Brd3, Gm6133, Stk3, Peli1, Asb6, Msh2, Mark2, BC024978, Wdr19, Yipf4, Atxn2l, Iba57, Arfgef1, Gon7, Mrnip, Nek4, Atp5mc1, Fkbp15, Ctc1, Caskin2, Ccny, Mageb3, Dpysl5, Ebf2, Cops2,
Txndc11, Hs3st1, Zfp113, Ccdc177, Sptlc3, Il1r2, Nbeal1, BC029722, Gtf3c6, Mbd2, Slc28a2b, Ccdc68, Uchl3, Gpn2, Mtg2, Pus10, Mllt1, Cep68, Cbll1, Znhit3, Wdr1, Dnttip2, Usp35, Lzts3, Tti2,
Marchf7, Arhgap39, Pawr, Mtmr7, Abcb6, Jmy, Zfp954, Sapcd2, Smurf1, Lin52, Ccnf, Acbd6, Oxr1, Sdc1, Cep85, Morf4l1, Pgm1, Msto1, Adig, Eya2, Tmbim1, Rfc4, Tfrc, Raf1, Prr14,
Pex7, Fis1, Puf60, Neu3, Ifrd2, Wfdc17, Npc1, Ccm2, Ppp2r5a, Jmjd1c, Rnd3, St14, Ncln, Micall2, Ranbp2, Tmem68, Nudt2, Knl1, Tbrg4, Cox15, Ttc38, Phlda1, Gkn3, Gart, A630076J17Rik,
Kctd13, Zfp959, Spred2, Mrps25, LTO1, Ahctf1, Cabin1, Kctd14, Atp1b1, Unc50, Eef1akmt2, Eda2r, Cenpp, Nrdc, Rpf2, Mitf, Abcd4, Fgfr1, Tm2d2, Emc1, Lrrc24, Gm3646, Usp8, Or10a5, Golph3l,
Rtraf, Ldah, Tsen54, Tnfsfm13, Il1r1, Pdia6, Pbld2, Slco2b1, Yme1l1, Amotl2, Ddrgk1, Raly, Cops8, Naglu, Cox14, Tusc3, Spry4, Nadsyn1, Rnf11, Atosb, Dusp23, Ganab, Cflar, Ireb2, Hmg20a,
Med28, Ncoa5, Tmem161b, Bmyc, Krtcap2, Cdk8, Dtx2, Eps8l2, Dhx16, Glrx2, Atf6, Sik2, Rac3, Glmp, Arhgef5, Stoml2, Arhgap24, Specc1l, Hexd, Dgat2, Lig4, Kif17, Dhx30, Lrrc20, Selenoh,
Chmp5, Zgpat, Nt5dc3, Nutf2, Rab13, Mindy3, Znhit6, Yipf5, Lman2l, Ccdc82, Ankrd13c, Zfp764l1, Tmed9, Dtwd2, Pinx1, Rdh14, Fan1, Gtf2e2, Celf2, Rbis, Jpt1, Polr2m, Shoc2, Tmem191, Timm44
